Organism: Rattus norvegicus
Source: Gene Ontology annotations
Aspect: biological process
Evidence codes: IEA electronic annotation; ISO sequence orthology; ISS sequence or structural similarity

Genes annotated directly (1):
- Sox11 (SRY-box transcription factor 11): involved in, ISS; IEA; ISO

Genes annotated directly: involved in, IEA; ISO (12):
Adamts19 Aplnr Bmpr1a Hes1 Hey1 Hey2 Heyl Notch1 Prox1 Smad4 Zfpm1 Zfpm2

Genes annotated directly: acts upstream of or within, ISO (20):
- Mir19a (microRNA 19a)
- Gja5 (gap junction protein, alpha 5)
- Mir106a (microRNA 106a)
- Mir92a2 (microRNA 92a-2)
- Mir19b2 (microRNA 19b-2)
- Sav1 (salvador family WW domain containing protein 1)
- Mir92a1 (microRNA 92a-1)
- Tbx3 (T-box transcription factor 3)
- Mir20a (microRNA 20a)
- Mir17 (microRNA 17)
- Fzd2 (frizzled class receptor 2)
- Rbm15 (RNA binding motif protein 15)
- Wnt11 (Wnt family member 11)
- Pitx2 (paired-like homeodomain 2)
- Mir19b1 (microRNA 19b-1)
- Nfatc1 (nuclear factor of activated T-cells 1)
- Fzd1 (frizzled class receptor 1)
- Egln1 (egl-9 family hypoxia-inducible factor 1)
- Mir18a (microRNA 18a)
- Fgfrl1 (fibroblast growth factor receptor-like 1)

Genes annotated directly: involved in, ISO (17):
Rbpj, Cited2, Sox4, Acvr1, Bmpr2, Nog, Slit3, Slit2, Tgfbr2, Nos3, Robo1, Tgfb2, Tgfbr3, Smad7, Tgfbr1, Nkx2-5, Robo2

Further genes annotated to more specific terms (5):
- Nsd2 (nuclear receptor binding SET domain protein 2)
- Id2 (inhibitor of DNA binding 2)
- Bmp4 (bone morphogenetic protein 4)
- Vangl2 (VANGL planar cell polarity protein 2)
- Fgfr2 (fibroblast growth factor receptor 2)

GO term: ventricular septum morphogenesis
The developmental process in which a ventricular septum is generated and organized. A ventricular septum is an anatomical structure that separates the lower chambers (ventricles) of the heart from one another.
Identifier: GO:0060412
Synonyms: interventricular septum morphogenesis
Parent terms: is a cardiac septum morphogenesis; part of ventricular septum development
Child terms with annotated genes: membranous septum morphogenesis (10); muscular septum morphogenesis (5)
